GO term: acireductone dioxygenase (Ni2+-requiring) activity
Species: Homo sapiens
Database: Gene Ontology annotations
Description: Catalysis of the reaction: 1,2-dihydroxy-5-(methylthio)pent-1-en-3-one + O2 = 3-(methylthio)propanoate + CO + formate.
Identifier: GO:0010308
Parent terms: is a oxidoreductase activity, acting on single donors with incorporation of molecular oxygen, incorporation of two atoms of oxygen
Aspect: molecular function
Evidence codes: IDA direct assay; IEA electronic annotation

Genes annotated directly (1):
- ADI1 (acireductone dioxygenase 1): enables, IDA PMID:28062648; IEA
